Organism: Mus musculus
Source: Enrichr library MGI Mammalian Phenotype Level 4 2024
Set type: genes associated with a phenotype
Resource: http://www.informatics.jax.org/

Genes (10):
Cyp26a1, Nr6a1, Ror2, Ovol2, Sox17, Dact1, Nodal, Fgf10, Foxf1, Ednrb

Set: Abnormal Hindgut Morphology MP:0008786
